# positive regulation of isotype switching to IgE isotypes (GO:0048295)

Organism: Homo sapiens
Source: miEAA, GO Annotations indirect mature

microRNAs (6):
- hsa-miR-218-5p
- hsa-miR-24-3p
- hsa-miR-335-5p
- hsa-miR-340-5p
- hsa-miR-429
- hsa-miR-503-3p
